# CELASTROL

Organism: Homo sapiens
Source: Probes & Drugs

Targets (31):
- NOX1 (NADPH oxidase 1): cellular pActivity 6.39
- HSF1 (heat shock transcription factor 1): cellular pActivity 5.77
- UCHL1 (ubiquitin C-terminal hydrolase L1): biochemical pActivity 5.17
- IDO1 (indoleamine 2,3-dioxygenase 1): biochemical pActivity 5.08
- RGS17 (regulator of G protein signaling 17): inhibitor; biochemical pActivity 4.98
- CYBB (cytochrome b-245 beta chain): cellular pActivity 6.23
- TERT (telomerase reverse transcriptase): cellular pActivity 6.11
- HIF1A (hypoxia inducible factor 1 subunit alpha): cellular pActivity 6.6
- UCHL5 (ubiquitin C-terminal hydrolase L5): biochemical pActivity 4.25
- NR4A1 (nuclear receptor subfamily 4 group A member 1): biochemical pActivity 6.54
- CASP1 (caspase 1): biochemical pActivity 7.4
- CYP3A2: biochemical pActivity 4.74
- UGT2B7 (UDP glucuronosyltransferase family 2 member B7): biochemical pActivity 7.35
- PTPN6 (protein tyrosine phosphatase non-receptor type 6): biochemical pActivity 5.04
- CASP3 (caspase 3): cellular pActivity 5.85
- USP2 (ubiquitin specific peptidase 2): biochemical pActivity 4.54
- PTPN2 (protein tyrosine phosphatase non-receptor type 2): biochemical pActivity 4.69
- PTPN1 (protein tyrosine phosphatase non-receptor type 1): biochemical pActivity 5.22
- PTPN11 (protein tyrosine phosphatase non-receptor type 11): biochemical pActivity 5.48
- SIDA: biochemical pActivity 5.4
- PTEN (phosphatase and tensin homolog): biochemical pActivity 4.88
- CYP1A2 (cytochrome P450 family 1 subfamily A member 2): biochemical pActivity 4.35
- NOX5 (NADPH oxidase 5): cellular pActivity 5.5
- REP: biochemical pActivity 5.18
- PTPN7 (protein tyrosine phosphatase non-receptor type 7): biochemical pActivity 4.12
- NOX4 (NADPH oxidase 4): cellular pActivity 5.55
- PRDX1 (peroxiredoxin 1): biochemical pActivity 6.04
- UGT1A6 (UDP glucuronosyltransferase family 1 member A6): biochemical pActivity 6.31
- UCHL3 (ubiquitin C-terminal hydrolase L3): biochemical pActivity 4.49
- USP15 (ubiquitin specific peptidase 15): biochemical pActivity 4.48
- CYP2C11: biochemical pActivity 5.07
